Term: hypospadias
Species: Homo sapiens
Database: DISEASES (Jensen lab), experiments channel; confidence from 1 to 5
Description: A physical disorder characterized by an abnormally placed urethral opening on the underside of the penis or on the perineum.
Identifier: DOID:10892
Synonyms: familial hypospadias; hypospadia
Parent terms: is a physical disorder; is a penile disease; is a Urogenital Abnormalities

Genes annotated directly: confidence 1, TIGA (40):
JAZF1, SP1, SLC9A3, AMHR2, FMN1, MYG1, HOXA1, HOXA4, AHRR-2, AAAS, HOXA6, PKDCC, SP7, TAX1BP1, PFDN5, SCG5, XKR9, IRX6, GREM1, HOXA5, EYA1, HOXA3, ESPL1, HOXA11, HOXA9,
HOXA7, DNAH6, ARHGAP11A, HOXA13, HOXA2, KIF6, MMP2, HIBADH, PRR13, EXOC3, KCNMA1, DAAM2, HOXA10, SUCLG1, PCBP2

Genes annotated directly: confidence 2, TIGA (10):
- SHROOM4 (shroom family member 4)
- ZFHX3 (zinc finger homeobox 3)
- RUVBL1 (RuvB like AAA ATPase 1)
- MTA3 (metastasis associated 1 family member 3)
- DGKK (diacylglycerol kinase kappa)
- CCNB3 (cyclin B3)
- EEFSEC (eukaryotic elongation factor, selenocysteine-tRNA specific)
- DNAJB8 (DnaJ heat shock protein family (Hsp40) member B8)
- OXER1 (oxoeicosanoid receptor 1)
- HAAO (3-hydroxyanthranilate 3,4-dioxygenase)
